PMC1183194__F4
Homo sapiens, Harmonizome dataset PFOCR Pathway Figure Associations 2024

Pathway-analyses based on decreased (green) and increased (red) genes detected in fibrosarcoma cells after 24 h treatment with doxorubicin (Pathway Figure Optical Character Recognition, )

Study: PMC1183194
Link: https://pfocr.wikipathways.org/figures/PMC1183194__F4.html
Set type: pathway
Association: protein-pathway associations extracted from figures in published literature
Measurement: association by literature curation

Genes (12):
- CSK (C-terminal Src kinase)
- BAD (BCL2 associated agonist of cell death)
- APAF1 (apoptotic peptidase activating factor 1)
- BCL2 (BCL2 apoptosis regulator)
- STAT1 (signal transducer and activator of transcription 1)
- TNF (tumor necrosis factor)
- RAF1 (Raf-1 proto-oncogene, serine/threonine kinase)
- CASP3 (caspase 3)
- STAT3 (signal transducer and activator of transcription 3)
- CASP8 (caspase 8)
- CYC1 (cytochrome c1)
- HSPB1 (heat shock protein family B (small) member 1)
